mucopolysaccharidosis
Homo sapiens, Harmonizome dataset DISEASES Curated Gene-Disease Association Evidence Scores

A lysosomal storage disease that involves he accumulation of glycosaminoglycans in the tissues and their excretion in the urine. (Human Disease Ontology, DOID_12798)

Set type: disease
Association: gene-disease associations by integrating evidence from manual literature curation
Measurement: association by literature curation

Genes (12):
- GNS (glucosamine (N-acetyl)-6-sulfatase)
- HGSNAT (heparan-alpha-glucosaminide N-acetyltransferase)
- NAGLU (N-acetyl-alpha-glucosaminidase)
- HYAL1 (hyaluronidase 1)
- GLB1 (galactosidase beta 1)
- GUSB (glucuronidase beta)
- SGSH (N-sulfoglucosamine sulfohydrolase)
- SUMF1 (sulfatase modifying factor 1)
- IDUA (alpha-L-iduronidase)
- GALNS (galactosamine (N-acetyl)-6-sulfatase)
- ARSB (arylsulfatase B)
- IDS (iduronate 2-sulfatase)
